Set: PMC7136968-EMMM-12-e11466-s004.xlsx-GeneSets-CAF Up - Breast CAF Vs Breast Fb - GSE29270
Species: Homo sapiens
Database: Enrichr library Rummagene signatures
Study: PMC7136968, GSE29270
Set type: gene sets mined from supplementary tables of open-access papers
Resource: https://rummagene.com/

Labelled up (214):
SPSB4, YWHAG, CFAP126, SOWAHA, PTPRN2, NOXO1, GDF1, ZC3H11A, SOFU1, LRGUK, KLF16, NKX2-8, CANT1, ATAD3C, AVP, ITGB4, BRSK1, OR4A15, TEX11, GRAMD2A, KIAA2012, DBT, HNRNPA0, VEGFA, RARRES2,
KCNJ11, CHD6, ANKRD1, GRIN1, SNX8, PITPNM3, ATAD3B, COL1A2, P2RX2, ZIC5, SAA2, AFF4, ALG10, HOXA13, LYPD4, SKIL, ETNK1, ADAMTS13, NPM2, TMEM200C, TLR4, ATAD3A, MAFK, FOXE1, ADAMTS12,
RPL3L, RAB31, CCL2, MXD1, MMP13, CXCL2, TNPO1, MMP19, JSRP1, HNRNPUL2, ROR2, FRMD4A, PRDM7, DISC1, ADIPOR2, TRIM46, PCSK1N, ACP5, GRIN2C, SLC26A2, INTS1, CAMK2N2, CXCL3, HP1BP3, MYO1D,
CPNE4, MACF1, SLC39A3, SLC19A3, POLR2A, KISS1R, NRP2, PDLIM5, HOOK1, NEUROG3, TNRC6B, CACNA1E, BLTP3A, CCL25, EPAS1, OGT, GET1, FBXL18, RBM25, AFF1, LNPEP, COX7A2L, FOXD1, RUNX3, KDELR2,
MYH8, ALDOB, BEST2, ANKRD53, IKZF3, PRR15, NUBP2, TRAM2, SEL1L, MRGBP, CAMK1D, H1-4, MAN1B1, TOMM40L, PADI2, ITPRIPL2, GPSM3, PALM2AKAP2, COL6A1, ADAMTSL5, GALNT17, CYP4F3, ARHGAP27, H1-2, NUDT13,
SLC5A8, NRN1, ENPP7, DDX6, CD226, CAMSAP1, HUWE1, OMG, KMT2A, WRAP53, ERN1, PRKG1, TGFBR1, SLC39A14, OSBPL8, WDR26, WDR36, TBL1XR1, H2BC5, NCAPH2, KLHL34, CXCL1, LAG3, GALNT9, DRC3,
GNS, RANBP2, ZCCHC12, MAN2A2, H2AC4, CSGALNACT1, RCC2, MAFA, FOXC1, CREM, EFNA3, GIPR, CCER2, ADAMTS9, MECOM, SPDEF, ALDH1L2, ECHDC3, SORT1, RASSF3, CDKN2A, ANTXR1, LUM, PRKAR1A, H2AC8,
ZCCHC18, PLB1, NYAP1, RDH13, CRYAA, TIPE2, SULT2A1, IPO7, PPARGC1A, PRIMA1, HOXA4, RNF213, CALM1, CENPB, MMP17, CELF3, DHCR24, SAA1, TNS3, CDKN2B, CR2, AHNAK, ASCL2, ATN1, PRDM9,
TNS1, ALG10B, LBH, SLC34A3, GFRA2, RASGEF1B, CLDN1, SIRT5, SCRT2, H1-3, MNMIP1, ZC3H11B, PTPRE, HIPK3
